Organism: Dictyostelium discoideum
Source: Gene Ontology annotations
Aspect: cellular component
Evidence codes: ISS sequence or structural similarity

Genes annotated directly: part of, ISS (4):
- sf3a2 (U1-type zinc finger-containing protein)
- sf3b3 (CPSF domain-containing protein)
- sf3b5 (splicing factor 3B subunit 10 family protein)
- snrpF (LSM domain-containing protein)

GO term: U2-type precatalytic spliceosome
A spliceosomal complex that is formed by the recruitment of the preassembled U4/U6.U5 tri-snRNP to the prespliceosome. Although all 5 snRNPs are present, the precatalytic spliceosome is catalytically inactive. The precatalytic spliceosome includes many proteins in addition to those found in the U1, U2 and U4/U6.U5 snRNPs.
Identifier: GO:0071005
Synonyms: major precatalytic spliceosome
Parent terms: is a U2-type spliceosomal complex; is a precatalytic spliceosome
